microRNA set: chr4 5292626 5321643
Species: Arabidopsis thaliana
Database: miEAA, miRBase Cluster precursor

microRNAs (2):
- ath-MIR5645e
- ath-MIR5660
